PD085374
Homo sapiens, Probes & Drugs

Targets (4):
- CA1 (carbonic anhydrase 1): biochemical pActivity 5.73
- CA12 (carbonic anhydrase 12): biochemical pActivity 9.17
- CA2 (carbonic anhydrase 2): biochemical pActivity 6.23
- CA9 (carbonic anhydrase 9): biochemical pActivity 6.07
